# MICOS complex

Organism: Xenopus laevis
Source: Gene Ontology annotations
Aspect: cellular component
Evidence codes: IEA electronic annotation

Mitochondrial inner membrane complex involved in maintenance of crista junctions, inner membrane architecture, and formation of contact sites to the outer membrane. In Saccharomyces cerevisiae the complex has six subunits: MIC10, MIC12, MIC19, MIC26, MIC27, and MIC60.

Genes annotated directly: part of, IEA (8):
- apoo.L (apolipoprotein O L homeolog)
- apool.L (apolipoprotein O-like L homeolog)
- chchd3.L (coiled-coil-helix-coiled-coil-helix domain containing 3 L homeolog)
- chchd3.S (coiled-coil-helix-coiled-coil-helix domain containing 3 S homeolog)
- chchd6.L (coiled-coil-helix-coiled-coil-helix domain containing 6 L homeolog)
- chchd6.S (coiled-coil-helix-coiled-coil-helix domain containing 6 S homeolog)
- micos10.L (mitochondrial contact site and cristae organizing system subunit 10 L homeolog)
- micos10.S (mitochondrial contact site and cristae organizing system subunit 10 S homeolog)

Identifier: GO:0061617
Synonyms: Fcj1 complex; MINOS complex; mitochondrial contact site and cristae organizing system; MitOS complex
Parent terms: is a inner mitochondrial membrane protein complex
